# regulation of endocytosis

Organism: Xenopus laevis
Source: Gene Ontology annotations
Aspect: biological process
Evidence codes: IEA electronic annotation

Any process that modulates the frequency, rate or extent of endocytosis.

Genes annotated directly: acts upstream of or within, IEA (9):
- ophn1.L (oligophrenin 1 L homeolog)
- rufy1.L (RUN and FYVE domain containing 1 L homeolog)
- ston1.S (stonin 1 S homeolog)
- hip1r.L (huntingtin interacting protein 1 related L homeolog)
- syt7.L (synaptotagmin 7 L homeolog)
- bin1.L (bridging integrator 1 L homeolog)
- hip1r.S (huntingtin interacting protein 1 related S homeolog)
- bin1.S (bridging integrator 1 S homeolog)
- hip1.S (huntingtin interacting protein 1 S homeolog)

Further genes annotated to more specific terms (9):
- ankrd13b.L (ankyrin repeat domain 13B L homeolog)
- fmr1.S (fragile X messenger ribonucleoprotein 1 S homeolog)
- myo18a.L (myosin XVIIIA L homeolog)
- ankrd13a.L (ankyrin repeat domain 13A L homeolog)
- cbll1.S (Cbl proto-oncogene-like 1, E3 ubiquitin protein ligase S homeolog)
- ankrd13b.S (ankyrin repeat domain 13B S homeolog)
- ankrd13a.S (ankyrin repeat domain 13A S homeolog)
- hip1.L (huntingtin interacting protein 1 L homeolog)
- fmr1.L (fragile X messenger ribonucleoprotein 1 L homeolog)

Identifier: GO:0030100
Parent terms: is a regulation of transport; is a regulation of cellular component organization
Regulates: regulates endocytosis
Child terms with annotated genes: negative regulation of endocytosis (4); positive regulation of endocytosis (5); regulation of receptor-mediated endocytosis (7); regulation of phagocytosis (1)
